Cell type: Basal cell, Prostate, Prostate cancer
Species: Homo sapiens
Database: CellMarker 2.0
Cell Ontology: CL:0000646
Papers: Loss of CHD1 Promotes Heterogeneous Mechanisms of Resistance to AR-Targeted Therapy via Chromatin Dysregulation. Cancer cell 2020 (PMID 32220301)
Tissue: Prostate
Condition: Prostate cancer

Marker genes (2):
- KRT5 (keratin 5): experiment (PMID 32220301)
- TP63 (tumor protein p63): experiment (PMID 32220301)
